Non-receptor tkl kinases (TKL-NR)
Drosophila melanogaster, FlyBase gene groups

Identifier: FBgg0001090
Parent terms: subgroup of Tyrosine kinase-like kinases (TKL)

Members (11):
- pll (pelle)
- Takl1 (Tak1-like 1)
- ksr (kinase suppressor of ras)
- Tak1 (TGF-beta activated kinase 1)
- Raf (Raf oncogene)
- LIMK1 (LIM domain kinase 1)
- slpr (slipper)
- Lrrk (Leucine-rich repeat kinase)
- Takl2 (Tak1-like 2)
- cdi (center divider)
- wnd (wallenda)
